# Activation of HOX genes during differentiation

Organism: Homo sapiens
Source: Harmonizome dataset Reactome Pathways 2024
Set type: pathway
Association: protein-pathway associations from curated pathways
Measurement: association by literature curation

Genes (91):
KDM6A, H4C1, HOXD1, H2BC12, HOXB2, POLR2K, H2BC1, NCOA3, RARB, POLR2L, JUN, HDAC3, MAFB, ASH2L, H2AC18, HOXD4, RARG, HOXB4, H2BC5, RARA, MEIS1, H2BC12L, H2AC4, H2AC7, HOXA2,
PKNOX1, H2AZ2, H2BC4, HOXA1, CTCF, H3-3A, HOXA4, DPY30, RBBP4, EP300, HOXA3, PAX6, POLR2I, H2BC14, CREBBP, POLR2H, PBX1, EZH2, PIAS2, KMT2D, HOXD3, H2BC3, H2BC26, HOXB1, H2AJ,
H2AB1, H3C8, HOXB3, H3C15, PCGF2, HOXC4, POLR2F, POLR2J, H2AC6, CNOT6, EGR2, POLR2B, POLR2G, RBBP5, NCOR1, H2BC21, H2AC20, YY1, H2BC15, POLR2C, H2BC13, POLR2A, POLR2D, ZNF335, NCOA6,
SUZ12, H2AC14, EED, POLR2E, H2BC11, RXRA, H2AX, AJUBA, CNOT9, WDR5, PAXIP1, H2BC17, PAGR1, KMT2C, H2BC9, RBBP7

Link: https://reactome.org/PathwayBrowser/#/R-HSA-5619507
